Curated Gene Ontology annotations of one organism
Evidence codes: IPI physical interaction

protein binding (molecular function, GO:0005515)
- NP (Nucleocapsid protein): enables, IPI with UniProtKB:P0CG47 PMID:20924359; enables, IPI with UniProtKB:P51784 PMID:20924359; enables, IPI with UniProtKB:Q14684 PMID:26311876
- NS1 (Non-structural protein 1): enables, IPI with UniProtKB:O95639 PMID:28169297

Organism: Influenza A virus (A/WSN/1933(H1N1))
